Charcot-Marie-Tooth disease type 4G
Homo sapiens, Rat Genome Database disease ontology annotations

A Charcot-Marie-Tooth disease type 4 that has material basis in homozygous mutation in the HK1 gene on chromosome 10q22.

Identifier: DOID:0110196
Synonyms: Charcot-Marie-Tooth disease, autosomal recessive, type 4G; Charcot-Marie-Tooth disease, demyelinating, type 4G; Charcot-Marie-Tooth neuropathy type 4G; CMT4G; hereditary motor and sensory neuropathy Russe type; HMSNR
Parent terms: is a Charcot-Marie-Tooth disease type 4; is a autosomal recessive disease
Evidence codes: EXP inferred from experiment; IAGP association of genotype and phenotype

Genes annotated directly (1):
- HK1 (hexokinase 1): EXP from CTD; IAGP from ClinVar; IAGP from OMIM; 2 more
